Organism: Mus musculus
Source: miEAA, NPInter mature

microRNAs (10):
mmu-miR-1192 mmu-miR-1298-5p mmu-miR-185-5p mmu-miR-186-5p mmu-miR-335-5p mmu-miR-3473a mmu-miR-423-3p mmu-miR-495-3p mmu-miR-6921-5p mmu-miR-882

microRNA set: Syne4
